Organism: Mus musculus
Source: TargetScan Mouse
Method: predicted from conserved seed matches in 3' UTRs; 8mer sites are usually the strongest, then 7mer-m8 and 7mer-A1

Predicted targets whose best site is 7mer-1a (55):
- Adgrg6 (adhesion G protein-coupled receptor G6)
- Arfip2 (ARF interacting protein 2)
- Atf1 (activating transcription factor 1)
- Atp5po (ATP synthase peripheral stalk subunit OSCP)
- C130026L21Rik (RIKEN cDNA C130026L21 gene)
- Cfdp1 (craniofacial development protein 1)
- Cpeb4 (cytoplasmic polyadenylation element binding protein 4)
- Crb2 (crumbs family member 2)
- Cxcr5 (C-X-C motif chemokine receptor 5)
- Dmgdh (dimethylglycine dehydrogenase precursor)
- Dnmt3a (DNA methyltransferase 3A)
- Dpy19l3 (dpy-19 like C-mannosyltransferase 3)
- Dynlt5 (dynein light chain Tctex-type 5)
- Edc3 (enhancer of mRNA decapping 3)
- Emc7 (ER membrane protein complex subunit 7)
- Enc1 (ectodermal-neural cortex 1)
- Eny2 (ENY2 transcription and export complex 2 subunit)
- Fabp3 (fatty acid binding protein 3, muscle and heart)
- Fbxl17 (F-box and leucine-rich repeat protein 17)
- Gabrg2 (gamma-aminobutyric acid type A receptor, subunit gamma 2)
- Galntl6 (UDP-N-acetyl-alpha-D-galactosamine:polypeptide N-acetylgalactosaminyltransferase-like 6)
- Gdf11 (growth differentiation factor 11)
- Gm15217 (predicted gene 15217)
- Hoxa11 (homeobox A11)
- Igdcc3 (immunoglobulin superfamily, DCC subclass, member 3)
- Igdcc4 (immunoglobulin superfamily, DCC subclass, member 4)
- Kpna4 (karyopherin subunit alpha 4)
- Macf1 (microtubule-actin crosslinking factor 1)
- Mmp16 (matrix metallopeptidase 16)
- Mrfap1 (Morf4 family associated protein 1)
- Msantd3 (Myb/SANT-like DNA-binding domain containing 3)
- Msx3 (msh homeobox 3)
- Mterf2 (mitochondrial transcription termination factor 2)
- Mxi1 (MAX interactor 1, dimerization protein)
- Nab1 (Ngfi-A binding protein 1)
- Ndufb9 (NADH:ubiquinone oxidoreductase subunit B9)
- Nkx2-1 (NK2 homeobox 1)
- Phtf2 (putative homeodomain transcription factor 2)
- Plekha1 (pleckstrin homology domain containing A1)
- Ppp1r36dn (Ppp1r36 downstream neighbor)
- Prkg1 (protein kinase, cGMP-dependent, type I)
- Ptbp2 (polypyrimidine tract binding protein 2)
- Ptprt (protein tyrosine phosphatase receptor type T)
- Runx1 (runt related transcription factor 1)
- Runx1t1 (RUNX1 translocation partner 1)
- Sh2d2a (SH2 domain containing 2A)
- Slc25a11 (solute carrier family 25 (mitochondrial carrier oxoglutarate carrier), member 11)
- Top1 (topoisomerase (DNA) I)
- Ushbp1 (USH1 protein network component harmonin binding protein 1)
- Vps33a (VPS33A CORVET/HOPS core subunit)
- Wscd2 (WSC domain containing 2)
- Xpo4 (exportin 4)
- Zbtb20 (zinc finger and BTB domain containing 20)
- Zfhx3 (zinc finger homeobox 3)
- Zkscan1 (zinc finger with KRAB and SCAN domains 1)

Predicted targets whose best site is 7mer-m8 (61):
1700025G04Rik, 9330159N05Rik, Alcam, Amer1, Ankrd44, Aptx, Arhgap19, Arhgap36, Atf7, Atg2a, Blcap, Cbl, Cdc6, Cdon, Chd7, Clcn3, Clstn1, Col5a1, Creb5, Ctnnbip1, Dbt, Dcc, Dyrk3, Etfrf1, F13a1,
Fndc3b, Gdap2, Gm12695, Gpr22, Kcna4, Kpna6, Lrrfip1, Lrrn3, Macir, Mboat2, Mrpl48, Msn, Mtmr4, Myo9a, Nbeal1, Nipbl, Nr6a1, Pabpc4, Pmaip1, Ppp1cb, Ppp1r3d, Prkacb, Qprt, Rictor, S1pr1,
Sh3rf3, Slc6a5, Slitrk4, Smarcad1, Spata18, Srsf6, Tmtc3, Trim44, Wnk1, Zbtb18, Zbtb34

Predicted targets whose best site is 8mer (55):
2310030G06Rik Acvr2a Adgb Apln Arfgef1 Arhgap6 Bhlhe22 Bmx Ccdc171 Ccnt2 Cep85l Cux1 Diaph1 Dyrk1a Ereg Fam229b Fat3 Faxc Frmd4b Gm10742 Gmeb1 Gxylt2 H3f3b Hoxb9 Igf1
Kcnh5 Klhl23 Kpna1 Larp4 Lgr6 Lpar4 Mier3 Mipol1 Mrpl57 Mtarc2 Myo5a Ncbp2 Nipal1 Olig3 Pdp1 Pgrmc2 Pkp4 Rab2a Rb1 Rnf217 Rpap2 Rsad2 Slc5a3 Snx33 Stk3
Tmem167 Utp3 Vldlr Wdr44 Zeb2

microRNA family: miR-192-5p/215-5p
